NCIH1944
Homo sapiens, Harmonizome dataset DepMap CRISPR Gene Dependency

Lung Adenocarcinoma cell line (Cancer Dependency Map)

Link: https://depmap.org/portal/cell_line/ACH-000414
Set type: cell line
Association: gene-cell line associations by sensitivity of cell line to gene knockdown
Measurement: relative cell proliferation

Genes (184):
KCNK13, NR4A1, LSS, FOXC1, RXRA, SMARCA2, SQLE, MAFK, CRTC3, REXO1, RARB, RDH10, CCDC25, H2AC1, BCL9L, CEBPB, PSAP, MSMO1, PPP2R5E, GAREM1, RBM5, CLUH, SERTAD1, OR10T2, OR10R2,
GML, METTL8, FDFT1, NFE2L2, ACAT2, MTX2, DAP, LGSN, KDM1A, OR10H4, IL6ST, TEX264, VLDLR, DYNC1LI1, COMMD6, SLC6A2, CCDC22, CRTC2, FAM180A, ZNF705B, ASPNAT, TMPRSS13, MED16, IL9R, OR5M10,
PPP2R5D, NMRK2, ZCCHC12, COMMD7, DDC, CHRAC1, FAF1, PANK3, KRTAP3-2, HDAC4, ST8SIA4, GTF2H5, OR2T29, ARHGEF16, RNF41, DGKD, TMEM276, MZF1, GPD2, UGT1A8, PSMF1, GCSAML, TAFA5, HCFC1R1, AGAP1,
MED15, HNF1B, CRMP1, RHPN1, TLR4, HYKK, SLC33A1, CYBC1, CCND3, AARD, SMIM17, IWS1, SMAGP, CACNA2D2, CFAP44, USP17L13, ADRM1, TP73, SGO2, GTSF1, PPP2R2A, NR1H4, POU2F1, H2BC14, PRRC2C,
DEF8, SOCS3, KLHL30, NXT2, C8orf33, CELF1, MDM4, GGH, ARV1, MARCHF1, RBM6, NT5DC1, CIP2A, UBXN11, RNF6, FASN, COMMD4, H4C13, LCE3A, ELF2, FDX1, AIFM2, TRIR, CDCA4, FIG4,
CHAMP1, NET1, PXMP2, SAMD11, PTP4A1, TMEM69, DAXX, OR8B2, PPIH, RSPH3, RAB21, STAG1, COMMD3, CCDC34, SETD1B, CBLN1, CEACAM6, CHID1, ATP5PO, EIF2D, COMMD2, PRDM7, RDH5, OR8A1, NSDHL,
XAGE5, MTX1, IL20, METTL2B, MTCH2, CSGALNACT1, C16orf54, MKLN1, HNF4G, PRPS1L1, AGO3, CHP1, PGAM5, PKNOX1, OR2W1, IGF2BP2, UXS1, ZNF317, ADARB1, SPANXB1, PPM1G, OR14J1, WASHC3, APBB1, PUM1,
NSMAF, ZFP41, SLC35F3, EML2, RIMKLB, DAZAP2, SEPTIN6, METTL2A, OR5M9
